Neutrophils, Kidney
Sus scrofa, singleCellBase

Papers: Single-Cell RNA Sequencing Identifies Candidate Renal Resident Macrophage Gene Expression Signatures across Species
Tissue: Kidney

Markers, PMID 30948627 (1):
- S100A8 (S100 calcium binding protein A8)
